Organism: Homo sapiens
Source: Harmonizome dataset HMDB Metabolites of Enzymes
Set type: metabolite
Association: protein-metabolite associations by manual literature curation
Measurement: association by literature curation

Genes (8):
- CYP2B6 (cytochrome P450 family 2 subfamily B member 6)
- CYP2C19 (cytochrome P450 family 2 subfamily C member 19)
- CYP2C8 (cytochrome P450 family 2 subfamily C member 8)
- CYP2C9 (cytochrome P450 family 2 subfamily C member 9)
- CYP2D6 (cytochrome P450 family 2 subfamily D member 6 (gene/pseudogene))
- CYP2E1 (cytochrome P450 family 2 subfamily E member 1)
- CYP3A4 (cytochrome P450 family 3 subfamily A member 4)
- HRH1 (histamine receptor H1)

Gene list: Carbinoxamine
An organochlorine compound that is 2-(4-chlorobenzyl)pyridine in which one of the benzylic hydrogens is substituted by 2-(dimethylamino)ethoxy group. It is an ethanolamine-type antihistamine, used as its maleate salt for treating hay fever, as well as mild cases of Parkinson's disease. (Chemical Entities of Biological Interest Ontology, CHEBI_3398)
Link: http://www.hmdb.ca/metabolites/HMDB14886
